Gene list: Autosomal dominant neovascular inflammatory vitreoretinopathy ORPHA:329211
Species: Homo sapiens
Database: Enrichr library Orphanet Augmented 2021
Set type: genes associated with a disease
Resource: http://www.orphadata.org/

Genes (101):
TSPAN9, CACFD1, CNOT12, RGMB, OMP, APP, PARVA, EPHX1, EGFR, EPHA2, DKK3, LRP1, FNDC4, CAMK2N1, GPRC5B, RHBDF1, AGAP1, WFS1, SELENON, PLXNB1, DDR1, DAB2IP, PTPRF, SHROOM3, SLC44A3,
MMP15, TSPAN11, NEO1, SNX7, GPC1, TBC1D16, DDAH1, BOK, CAPN5, CEP170B, DENND2B, ADCY6, SHROOM2, GPR39, SLC1A1, MAGED1, SNX33, IGFBP3, COL6A1, ERBB2, LAMB2, PTPN21, CREB3L1, CDC42BPB, TSPAN6,
MOCS1, NHSL3, TRIM2, ZDHHC1, C1orf226, SLC2A10, SH3BP4, DAG1, GNG12, SH3D19, TMEM98, TMEM47, CNN3, CTNND1, TRNP1, DIP2C, NTN4, S100A16, VWA1, PTN, C1QTNF5, PCDHGC3, ATP9A, AMOTL2, TM6SF2,
SCARA3, EPB41L1, EFNB3, RBFOX2, PTPRH, BCAR1, SH3PXD2B, FAM171A1, NHERF2, CDC42EP5, GOLM1, CCN2, SEMA4G, ARHGAP39, DOK4, GNA11, PCDH1, FBXL7, CHPF, SHC2, CDC42EP4, NYNRIN, TMEM54, MTSS2, YAP1,
MAPK8IP1
